Penis carcinoma
Homo sapiens, Enrichr library DisGeNET

Set type: genes associated with a disease
Resource: https://www.disgenet.org

Genes (23):
ANXA1, CADM1, CASP3, CDKN2A, CISH, DAPK1, EGF, EGFR, FHIT, HRAS, KRAS, MGMT, MIR223, PIK3CA, RASSF1, RASSF2, RPL6, RUNX3, SLC8A1, THBS1, TLR4, TP53, WASHC4
